threonyl-tRNA aminoacylation
Canis lupus familiaris, Gene Ontology annotations

The process of coupling threonine to threonyl-tRNA, catalyzed by threonyl-tRNA synthetase. The threonyl-tRNA synthetase is a class-II synthetase. The activated amino acid is transferred to the 3'-OH group of a threonine-accetping tRNA.

Identifier: GO:0006435
Parent terms: is a tRNA aminoacylation for protein translation
Aspect: biological process
Evidence codes: IBA biological aspect of ancestor; IEA electronic annotation

Genes annotated directly (3):
- TARS1 (threonyl-tRNA synthetase 1): involved in, IEA; IBA
- TARS2 (threonyl-tRNA synthetase 2, mitochondrial): involved in, IEA; IBA
- TARS3 (threonyl-tRNA synthetase 3): involved in, IEA; IBA
